Organism: Caenorhabditis elegans
Source: Gene Ontology annotations
Aspect: molecular function
Evidence codes: IDA direct assay

Genes annotated directly (1):
- mod-1 (Serotonin-gated chloride channel mod-1): enables, IDA PMID:15878844

Further genes annotated to more specific terms (11):
avr-14, best-1, exp-1, gab-1, glc-1, glc-2, lgc-34, lgc-35, lgc-38, lgc-43, ttyh-1

GO term: ligand-gated monoatomic anion channel activity
Enables the transmembrane transfer of an inorganic anion by a channel that opens when a specific ligand has been bound by the channel complex or one of its constituent parts.
Identifier: GO:0099095
Parent terms: is a monoatomic anion channel activity; is a ligand-gated monoatomic ion channel activity
Child terms with annotated genes: intracellularly calcium-gated chloride channel activity (2); extracellularly glutamate-gated chloride channel activity (3); GABA-gated chloride ion channel activity (6); serotonin-gated chloride channel activity (1)
